Disease: Anterior open bite
Species: Homo sapiens
Database: DisGeNET, all sources
UMLS: C0266060
Class: Anatomical Abnormality

Score 0.1 to 0.3 (11):
ENAM, AMELX, ATP6V1B2, BMP2, DSPP, GNAI3, ITGB6, KCNH1, GPR68, RELT, SACK1H

Score below 0.1, mostly text-mined (2):
PDGFRA, MIR146A
